Immune_Kong10_148genes_ImmPort_AntigenProcessingandPresentation
Homo sapiens, GeneSigDB

ImmPort genelist of Antigen Processing and Presentation 40504

Tissue: Immune
Study organism: Human
Platform: N/A
Source paper: PMID 20460173, ImmPortAntigenProcessingandPresentation1

Genes (138):
PSMC6, FCER1G, KIR2DL1, SEM1, PSMD4, IFNG, PSME3, PSME2, PSMD3, CD4, HSPA8, IFNA8, MICB, IFNA16, RFX5, ERAP1, HLA-G, HLA-DQB1, HLA-DRA, HSPA1L, UBXN1, IFNA13, B2M, ICAM1, ECPAS,
CD8B, RAET1G, KIR3DL3, CREB1, CD1C, HLA-DQA2, LTA, PSMD14, IFNA4, HLA-DOA, IFNA17, CALR, CLEC4M, CTSB, PSME1, HLA-DQA1, PSMD6, CTSL, RFXANK, IFNA2, CTSE, KLRC1, CTSS, HFE, HLA-E,
CD209, ADRM1, HLA-DMA, RELB, IFI30, IFNA5, PSMD1, CANX, ULBP3, NFYA, HLA-A, IFNA21, ERAP2, CD1B, IFNA14, IFNA6, PDIA2, HSPA5, PSMC4, HSP90AA1, FCGRT, KIR2DL3, PSMD8, CD8A, PSMD2,
RAET1E, CD1E, RAET1L, RFXAP, THBS1, TAP2, HLA-DOB, KIR3DL2, CD1D, PDIA3, TAP1, HLA-DPB1, IFNA1, CD74, HLA-DRB4, PSMD7, ULBP1, KIR3DS1, KIR2DL4, PSMC2, TRPC4AP, KLRC4, PROCR, TAPBPL, TAPBP,
PSMD13, KLRC2, HSPA2, NFYB, ULBP2, PSMC3, CD1A, PSMD11, PSMC5, KLRC3, HSPA1B, HLA-F, HLA-DPA1, LGMN, HLA-DMB, HSPA4, HSPA6, UBR1, AP3B1, HSP90AB1, HLA-C, IFNA10, IFNA7, KIR3DL1, PSMB8,
HLA-DRB5, HLA-B, AZGP1, PSMD5, SLC10A2, NFYC, KLRD1, MR1, PSMC1, CIITA, PSMD10, AL662842.1, HLA-DRB1
